Organism: Gallus gallus
Source: Gene Ontology annotations
Aspect: cellular component
Evidence codes: IBA biological aspect of ancestor

Genes annotated directly (1):
- MBP: is active in, IBA

Further genes annotated to more specific terms (8):
- A0A8V0YVX2
- CLDN19 (claudin 19)
- JAM3 (junctional adhesion molecule 3)
- MARVELD2 (MARVEL domain containing 2)
- MPDZ (multiple PDZ domain protein)
- MPP5 (membrane palmitoylated protein 5)
- PRKCI (protein kinase C iota)
- SIRT2 (sirtuin 2)

GO term: compact myelin
The portion of the myelin sheath in which layers of cell membrane are tightly juxtaposed, completely excluding cytoplasm. The juxtaposed cytoplasmic surfaces form the major dense line, while the juxtaposed extracellular surfaces form the interperiod line visible in electron micrographs.
Identifier: GO:0043218
Parent terms: is a cellular anatomical structure; part of myelin sheath
Child terms with annotated genes: Schmidt-Lanterman incisure (8)
